Organism: Homo sapiens
Source: DSigDB
Evidence: text mining of abstracts

Genes named with it (62):
- ABCA1 (ATP binding cassette subfamily A member 1): PMID 23378536, 20178803, 22352691, 20561571, 20143425, 21683152
- AGT (angiotensinogen): PMID 20696981, 19878671, 24379189, 22784310, 21823650
- APP (amyloid beta precursor protein): PMID 20035833, 20056704, 20143425, 21803450, 20352108, 20164584
- ATP8A2 (ATPase phospholipid transporting 8A2): PMID 21930174, 21490580, 19897001, 22893598, 20821241, 20214566
- AURKB (aurora kinase B): PMID 20336234, 20336234, 23684787, 23986809, 20214566, 20214566
- BAX (BCL2 associated X, apoptosis regulator): PMID 20974632, 19777580, 24128664, 23831818, 21036719
- BCL2 (BCL2 apoptosis regulator): PMID 22666257, 22929227, 23499873, 21203962, 22279946, 22639046
- BCL2L1 (BCL2 like 1): PMID 23499873, 20547744, 21052840, 21440589, 23870437, 21261726
- CASP3 (caspase 3): PMID 22460504, 22159547, 24159820, 21779937, 21070744, 21203962
- CASP8 (caspase 8): PMID 20829884, 20143425, 20445347, 24710548, 20974632, 24078693
- CASP9 (caspase 9): PMID 20012365, 22686478, 22686478, 20547744, 22098422, 20513000
- CBX8 (chromobox 8): PMID 22112133, 22049789, 24582214, 23813077, 25036040
- CHEK1 (checkpoint kinase 1): PMID 24810059, 21347609, 20808948, 23722650, 21829721
- CILK1 (ciliogenesis associated kinase 1): PMID 22647294, 22647294, 22109884, 23349925, 23349925, 23349925
- CSF2RA (colony stimulating factor 2 receptor subunit alpha): PMID 21828054, 21828054, 20553491, 21643989, 21823650
- CYCS (cytochrome c, somatic): PMID 22666257, 21915333, 21806968, 22848756, 24438098, 22998163
- CYP2C8 (cytochrome P450 family 2 subfamily C member 8): PMID 20478695, 22809809, 21534955, 22155164, 23519123, 23701546
- DDR2 (discoidin domain receptor tyrosine kinase 2): PMID 22208917, 23592961, 20009568, 22449718, 21857110, 19553037
- DECR1 (2,4-dienoyl-CoA reductase 1): PMID 24068047, 19598251, 21371036, 21683152, 23153365, 21193028
- EGFR (epidermal growth factor receptor): PMID 21388543, 22208917, 24658966, 20663163, 24626736, 24501773
- EPHB2 (EPH receptor B2): PMID 21779937, 24337868, 22349387, 23153365, 22442667, 20668392
- GLI2 (GLI family zinc finger 2): PMID 23333591, 24464221, 24125407, 22537850, 21376534
- HK1 (hexokinase 1): PMID 21464892, 21464892, 21464892, 23307575, 23307575, 19923143
- HPD (4-hydroxyphenylpyruvate dioxygenase): PMID 23671839, 20420578, 22846225, 24043775, 24091666, 21857110
- HRAS (HRas proto-oncogene, GTPase): PMID 23124205, 25033808, 23986809, 24875924, 24506253
- HSPA4 (heat shock protein family A (Hsp70) member 4): PMID 20429301, 23054638, 21887822, 22909049, 23900672, 21090173
- HSPB2 (heat shock protein family B (small) member 2): PMID 20233592, 21679777, 21679777, 20225272, 22742457, 22742457
- IDE (insulin degrading enzyme): PMID 20821241, 20821241, 22926267, 21360572, 23058855, 20413892
- IL6 (interleukin 6): PMID 20021736, 19699794, 22721613, 24069165, 23298379, 19923143
- INS (insulin): PMID 23323619, 24953606, 22775778, 20463052, 24446161, 22721613
- KRIT1 (KRIT1 ankyrin repeat containing): PMID 24228869, 20416320, 20736509, 22323633, 24583400
- LDHA (lactate dehydrogenase A): PMID 20298877, 23483962, 21457093, 22841891, 24401845, 22124704
- MAP1LC3A (microtubule associated protein 1 light chain 3 alpha): PMID 22647982, 24036476, 21437645, 24587252, 21896713, 21646862
- MAPK3 (mitogen-activated protein kinase 3): PMID 22388352, 22349387, 24927102, 20561571, 20070854, 22064540
- NFKB1 (nuclear factor kappa B subunit 1): PMID 20191354, 20561571, 19925880, 20006731, 20619274, 19711341
- NGF (nerve growth factor): PMID 21930174, 19897001, 20644345, 20685370, 19711341
- NSG1 (neuronal vesicle trafficking associated 1): PMID 23560058, 21185940, 19711341, 21036719, 20528563, 25036040
- OPTN (optineurin): PMID 22155294, 24846056, 20830735, 23839527, 24618884, 20146001
- PARP2 (poly(ADP-ribose) polymerase 2): PMID 20157251, 22742926, 20445347, 23333591, 21624466, 23097134
- PDSS2 (decaprenyl diphosphate synthase subunit 2): PMID 20201108, 23345212, 20489733, 20489733, 24043775
- PGP (phosphoglycolate phosphatase): PMID 21830083, 21457093, 23263009, 20302886, 23870437, 23754155
- PLAU (plasminogen activator, urokinase): PMID 21507484, 22634011, 21683152, 22802092, 24069165
- POLD4 (DNA polymerase delta 4, accessory subunit): PMID 21615407, 22942770, 23303128, 20561571, 20070854, 21683152
- PPT1 (palmitoyl-protein thioesterase 1): PMID 22100646, 21441943, 21441943, 20736509, 24746749
- PRDX2 (peroxiredoxin 2): PMID 22001288, 22261541, 23953991, 22966160, 21441943, 23052041
- PRRT2 (proline rich transmembrane protein 2): PMID 20937901, 21047305, 21367452, 20427669, 20306295, 24404591
- PTK2B (protein tyrosine kinase 2 beta): PMID 20048146, 23333591, 19880522, 24128664, 24023368
- RAD23B (RAD23 nucleotide excision repair protein B): PMID 22378786, 24404591, 22846225, 21471379, 24390569, 24390569
- RHO (rhodopsin): PMID 24664770, 24885713, 22261541, 22634011, 24699552, 21498608
- RNASEH2A (ribonuclease H2 subunit A): PMID 20429941, 24511529, 24091666, 20846156, 20006731, 22537850
- ROS1 (ROS proto-oncogene 1, receptor tyrosine kinase): PMID 21603648, 22442667, 21659534, 24219236, 20663163, 24561477
- SGSM3 (small G protein signaling modulator 3): PMID 22942770, 20178803, 21630016, 19553037, 19913408
- SLC1A1 (solute carrier family 1 member 1): PMID 24876058, 23680119, 22173127, 22173127, 20654639, 20654639
- SLC25A20 (solute carrier family 25 member 20): PMID 24624230, 23384168, 24404591, 23588376, 20068478, 19733403
- SLC7A1 (solute carrier family 7 member 1): PMID 21806968, 24219236, 20151195, 21863062, 20528563
- SPARC (secreted protein acidic and cysteine rich): PMID 24963283, 24587252, 21219955, 23161537, 22037425
- STS (steroid sulfatase): PMID 20799797, 23262091, 20333643, 20201728, 19906953, 24963283
- TAS2R62P (taste 2 receptor member 62, pseudogene): PMID 22840773, 21860090, 22056432, 20164584, 20164584
- TFRC (transferrin receptor): PMID 23001711, 22712885, 23307575, 23307575, 24237253
- TNF (tumor necrosis factor): PMID 21844239, 20048146, 22185759, 20937774, 22565810, 22473799
- TP53 (tumor protein p53): PMID 22205724, 23345212, 23331014, 22261541, 21223980, 21223980
- VEGFA (vascular endothelial growth factor A): PMID 21872252, 20057362, 21031022, 24069165, 19923143

Compound: staurosporine
